Transcription factor: ESR1 (estrogen receptor 1)
Species: Homo sapiens
Database: ChEA3 tissue library, lymphatic
Content: genes co-expressed with the factor in samples of this tissue

Co-expressed genes (300):
KLK7, RP13-644M16.5, KLK6, ZBTB7C, WT1, RP11-351I24.3, FOLR1, SPON1, CLEC5A, CCDC6, M1AP, MTCO2P12, PRIMA1, DAPL1, SCGB2A1, KLK11, SGPL1, SCGB1D2, LRRK1, ATP6V1B1, ST6GALNAC5, EMX2, SLC25A3P1, KLK10, IGLJ2,
POU2F3, FBXO32, MTCYBP5, LAMC2, ITGB8, IGLV2-14, AVPR1B, SLC34A2, ATXN3, KLK8, KLK13, TRPS1, IGKV2D-28, GABRP, PRKCI, MAGEC1, MMP7, HHLA1, RP11-740N7.3, AF186192.5, NDP, CTCFL, PTGS1, MAGEA11, CTB-95B16.1,
PKP2, XAGE2, WNK1, RP13-644M16.1, CST1, PPP1R14C, ST6GALNAC2, ESRP1, LAPTM4B, VN1R21P, SCNN1A, OR51H2P, IGKV1-5, LYPLA2P3, OR9G3P, AHNAK2, SAMD12, MTCO1P12, C6orf15, MMP20, RP11-175B9.3, TFAP2C, GLOD5, IGHV2-5, MTCO1P47,
CTC-447K7.1, PPP2R3A, SCGB3A2, MTND5P35, MAGEB4, DSP, IGKV1-39, EHF, CYCSP53, MTND5P30, IGKV1-17, IGLV3-27, MTCO3P18, IGLV3-1, LRRTM1, PCDHA12, MAN1A2P1, IGKV1-12, TRHR, DPEP3, USP9X, NPAS3, RP11-17M15.4, NCOA6, RP11-112L18.1,
UGT2B7, SPAG11B, DUSP5P2, MUC1, RP11-64D22.5, PRKX, IGLV1-40, KCTD1, KCNB1, LL0XNC01-73E8.1, PCDH19, RP11-507K12.1, RP11-927P21.12, CLDN3, LRRC15, AC004004.2, RP11-350D17.3, IGKV2D-30, NPFFR1, EPHX3, MTCO1P55, TNNI3, MSR1, FGF18, LEMD1,
RP11-344N17.11, MXRA5, IGLV2-34, MTND5P27, KLK5, INHBA, OR2W1, REST, LARP4B, H1-1, AC005033.6, CRABP2, OR7E89P, RP11-14I2.2, FAM110C, ADORA3, C1QL4, KIAA1328, MTATP6P9, AMY1C, CHEK2P3, PLAGL2, BLOC1S5-TXNDC5, TFCP2L1, CXCL10,
CH17-60O17.7, GJA8, IGLV3-30, MSLN, IGKV2-40, SETD5, RP1-300I2.3, RP11-632K20.8, KCNK15, AC226119.4, PBX1, OR7E28P, FBXO21, FPR3, STAC2, AC002075.3, AC006427.2, CTC-471F3.5, MRPL35P1, MECOM, CLPSL1, OR1N1, OR5D17P, MTCO3P8, IGLV4-60,
RP11-463C8.5, IGLJ3, PPARGC1B, AFF1, IGLV5-45, UPK3B, MRPL35P4, IGHV6-1, RP11-126O22.3, XPR1, CYP4A27P, RP11-126O22.6, KRTAP11-1, PRSS37, C6orf132, RP11-98H4.1, AKAP19, BHLHE41, SPINT2, HLA-DPA1, NEO1, UBE2H, DMBX1, CDH6, ALOX12P2,
ASH1L, ROS1, VIM2P, PIK3C3, IGKV3-11, OR7D1P, ABHD12B, IGKV3-20, IGLV1-47, C19orf33, AKAP3, OR10C1, NTM, SLC1A3, S100A1, IGHGP, MTND5P9, PODNL1, OR4A50P, SUSD2, OR5AZ1P, KMT2C, RP11-545A16.3, RP11-8P13.1, PCDHA6,
GRAMD2A, RUNX1, SPECC1, RP3-399J4.1, PAX8, SCGB1D1, MTND5P3, ZNF571, FXYD4, BBOX1, CLDN16, OR14J1, MTCO3P12, IGLV3-17, ADAMTS12, ERC1, IGKV1D-8, PCDHA11, TMEM41A, IGLC2, RP11-640N20.5, RP11-401G5.1, IGLV3-10, RNF150, NDUFB4P11,
CTD-2287O16.1, PHACTR3, IGLV3-25, CCNG2P1, MLH3, CDK16, GSTO2, PCDHB17P, SMR3A, SOD2, ITGB6, NEFMP1, IGLV1-44, RP5-1022E24.6, SORT1, ZNF840P, RHEX, CIPC, FAM47E, CLIC6, AP000349.1, AP000349.2, FGFR2, E2F6P4, MTCO2P18,
MTCYBP15, AL031601.4, MAGEA4, RP11-126O22.2, TMEM182, LGR4, VTCN1, CP, USF3, SYNE2, FRK, TSPYL3, LSM1P1, AKR1B15, RP11-126O22.9, ADAMTSL3, IGKV3D-15, MTPAP, ALMS1, RP11-22K10.1, DICER1, AC130360.7, ERP27, OR52B1P, EIF4EBP2
